# negative regulation of matrix metallopeptidase secretion

Organism: Homo sapiens
Source: Gene Ontology annotations
Aspect: biological process
Evidence codes: IDA direct assay; IEA electronic annotation; IGI genetic interaction; IMP mutant phenotype; ISS sequence or structural similarity

Any process that stops, prevents or reduces the frequency, rate or extent of matrix metallopeptidase secretion.

Genes annotated directly (8):
- MIR29B1 (microRNA 29b-1): involved in, ISS
- MIR766 (microRNA 766): acts upstream of, IDA (part of cellular response to tumor necrosis factor; has input MMP3; part of cellular response to interleukin-1; has input MMP3; part of cellular response to lipopolysaccharide) PMID:30769772
- MIR199A1 (microRNA 199a-1): acts upstream of, IMP (has input MMP2; occurs in hepatic stellate cell) PMID:28358369
- MIR19B1 (microRNA 19b-1): acts upstream of, IDA (regulates transport of MMP3; occurs in synovial cell; occurs in layer of synovial tissue; occurs in knee joint) PMID:22105995
- IDH2 (isocitrate dehydrogenase (NADP(+)) 2): involved in, IEA
- MIR19A (microRNA 19a): acts upstream of, IDA (regulates transport of MMP3; occurs in synovial cell; occurs in layer of synovial tissue; occurs in knee joint) PMID:22105995; IGI with TLR2 (occurs in synovial cell; occurs in layer of synovial tissue; occurs in knee joint; regulates transport of MMP3) PMID:28078022
- CD200 (CD200 molecule): involved in, IDA (has input MMP12; part of response to granulocyte colony-stimulating factor; occurs in mouth mucosa) PMID:29101312
- MIR146A (microRNA 146a): acts upstream of, IDA (occurs in macrophage derived foam cell; regulates transport of MMP9) PMID:21329689

Identifier: GO:1904465
Synonyms: down regulation of matrix metallopeptidase secretion; down regulation of MMP secretion; down-regulation of matrix metallopeptidase secretion; down-regulation of MMP secretion; downregulation of matrix metallopeptidase secretion; downregulation of MMP secretion
Parent terms: is a negative regulation of protein secretion; is a regulation of matrix metallopeptidase secretion
Regulates: negatively regulates matrix metallopeptidase secretion
